iron ion transmembrane transport
Xenopus tropicalis, Gene Ontology annotations

A process in which an iron ion is transported from one side of a membrane to the other by means of some agent such as a transporter or pore.

Identifier: GO:0034755
Synonyms: iron ion membrane transport; transmembrane iron transport
Parent terms: is a iron ion transport; is a monoatomic cation transmembrane transport
Child terms with annotated genes: heme transmembrane transport (1); iron import into the mitochondrion (2)
Aspect: biological process
Evidence codes: IBA biological aspect of ancestor; IEA electronic annotation; ISS sequence or structural similarity

Genes annotated directly (7):
- slc11a2 (solute carrier family 11 member 2): involved in, IBA
- slc39a14 (solute carrier family 39 (zinc transporter), member 14): acts upstream of or within, ISS
- LOC100492409 (solute carrier family 40 member 1): acts upstream of or within, IEA | involved in, IBA
- slc11a1 (solute carrier family 11 member 1): involved in, IBA
- slc40a1 (solute carrier family 40 (iron-regulated transporter), member 1): acts upstream of or within, IEA | involved in, IBA
- scara5 (scavenger receptor class A member 5): acts upstream of or within, IEA
- LOC100486462 (solute carrier family 40 member 1): acts upstream of or within, IEA

Further genes annotated to more specific terms (3):
abcb6, slc25a28, slc25a37
